Organism: Mus musculus
Source: Gene Ontology annotations
Aspect: molecular function
Evidence codes: IEA electronic annotation; ISO sequence orthology; TAS traceable author statement

Genes annotated directly (2):
- Cxcr1: enables, IEA; ISO
- Cxcr2: enables, TAS PMID:8631787; IEA; ISO

GO term: interleukin-8 receptor activity
Combining with interleukin-8 and transmitting the signal from one side of the membrane to the other to initiate a change in cell activity.
Identifier: GO:0004918
Synonyms: IL-8 receptor activity; IL-8R
Parent terms: is a C-X-C chemokine receptor activity
